Organism: Danio rerio
Source: FishEnrichr library GO Biological Process GeneRIF Predicted zscore
Set type: genes predicted for the term from their co-expression with genes already linked to it

Genes (74):
irf8, cbfb, grna, tnfb, lyn, mcamb, tlr5b, cxcl11.1, il6r, havcr1, cybb, cxcl11.8, nr1h3, spi1b, mpeg1.1, tnfa, npc1, enpp1, tlr20.2, rpl3, rnf213a, cnr2, fzd2, cd180, ptpn6,
slc7a7, mafba, foxo1a, ndufaf7, cd2ap, tlr3, cxcr4b, tlr1, mmp14b, lrrk2, itpr3, runx3, irf10, entpd1, stat5a, acvrl1, cdk10, optn, zap70, rgs2, edem1, nme2b.1, eepd1, ponzr1, dntt,
tnfsf13b, swap70b, csnk1da, xbp1, ptbp1a, rac2, snx5, p2rx7, klf2b, lmo2, cebpa, irf7, inpp5d, tlr5a, sting1, ifi30a, pmaip1, ctsk, tspan36, tnfrsf1a, m6pr, tgfb1b, traf6, trpv1

Gene list: regulation of cell size (GO:0008361)
